Mitogen-activated protein kinase (MAPK)
Therapeutic Target Database, clinical trial target

Synonyms: MAPK; Extracellular signal-regulated kinase; ERK
Class: Kinase

Drugs by highest clinical status
Phase 2: GBL-310 (inhibitor)
Phase 1: LTT462 (inhibitor); PF-07799544
Patented: PMID25991433-Compound-C3 (inhibitor); PMID25991433-Compound-J6 (inhibitor); PMID25991433-Compound-L (inhibitor); PMID25991433-Compound-B1 (inhibitor); PMID25991433-Compound-P3 (inhibitor); PMID25991433-Compound-B3 (inhibitor); PMID25991433-Compound-Q2 (inhibitor); PMID25991433-Compound-J1 (inhibitor); PMID25991433-Compound-C2 (inhibitor); PMID25991433-Compound-P2 (inhibitor); PMID25991433-Compound-F1 (inhibitor); PMID25991433-Compound-N2 (inhibitor); PMID25991433-Compound-B2 (inhibitor); Bidentate ligands of Markush derivative 2 (inhibitor); Bidentate ligands of Markush derivative 1 (inhibitor); PMID25991433-Compound-Q1 (inhibitor); PMID25991433-Compound-L2 (inhibitor); PMID25991433-Compound-L3 (inhibitor)
Investigative: U0126 (inhibitor)
